Phenotype: food suppressed pumping variant
Species: Caenorhabditis elegans
Database: WormBase phenotype annotations
Description: Exposure to food does not reduce pharyngeal pumping to the same extent as observed in control animals.
Identifier: WBPhenotype:0001286
Parent terms: is a response to food variant; is a suppressed pharyngeal pumping defective

Genes whose perturbation gives this phenotype (1):
- gon-14 (HAT C-terminal dimerization domain-containing protein): (RNAi) WBPaper00024213
